# pseudopodium membrane

Organism: Bos taurus
Source: Gene Ontology annotations
Aspect: cellular component
Evidence codes: IEA electronic annotation

The portion of the plasma membrane surrounding a pseudopodium.

Genes annotated directly (2):
- LOC132344293 (ras-related protein Rab-11A-like): located in, IEA
- RAB25 (RAB25, member RAS oncogene family): located in, IEA

Identifier: GO:0031260
Parent terms: is a cell projection membrane; part of pseudopodium
